Organism: Homo sapiens
Source: miEAA, GO Annotations indirect mature

microRNAs (1):
- hsa-miR-296-3p

microRNA set: multiple spine synapse organization, single dendrite (GO:0150090)
